Organism: Rattus norvegicus
Source: Gene Ontology annotations
Aspect: biological process
Evidence codes: IDA direct assay

Genes annotated directly (1):
- Gapdh (glyceraldehyde-3-phosphate dehydrogenase): involved in, IDA PMID:20972425

GO term: peptidyl-cysteine S-trans-nitrosylation
Transfer of a nitric oxide (NO) group from one cysteine residue to another.
Identifier: GO:0035606
Synonyms: cysteine to cysteine nitrosylation; cysteine-to-cysteine transnitrosylation; S-transnitrosylation
Parent terms: is a peptidyl-cysteine S-nitrosylation
